Gene list: PMC5013636-ncomms12601-s5.xlsx-LEF1-Groups LEF1
Species: Homo sapiens
Database: Enrichr library Rummagene transcription factors
Study: PMC5013636
Set type: gene sets mined from supplementary tables of open-access papers
Resource: https://rummagene.com/

Genes (528):
ABCC5, ABL1, ACACA, ACTB, ACTL6A, ACTR3, ACVR1B, ACVR2A, ADAMTS12, ADAMTS19, ADAMTS4, ADAMTS9, ADAMTSL1, ADCYAP1, ADD3, ADGRD1, ADGRL3, ADORA1, AHCYL1, AKAP12, ANGPTL7, ANK2, ANK3, ANKH, ANKRD13B,
ANP32A, ANP32CP, APEX1, APOD, AQP4, ARHGAP12, ARHGAP24, ARHGAP6, ARIH1, ARRDC3, ASPNAT, ATF7, ATOH8, ATP1B2, ATP1B3, ATR, ATRNL1, B2M, BASP1, BCL11A, BCL6, BIN3, BMI1, BMPR1B, BMX,
BNC2, BTBD9, BTG2, CA14, CA9, CAB39L, CACNA1E, CACNA2D3, CALCR, CAP1, CAVIN2, CBX3, CBY2, CCDC149, CCDC80, CCN1, CCND1, CCNE2, CCNG2, CCNJL, CCNL1, CCT2, CDC14A, CDC25A, CDC42EP4,
CDCA3, CDH12, CDH3, CDK5R1, CDK6, CDKN1C, CDO1, CDON, CELF3, CEMIP2, CENPF, CEP41, CGNL1, CHD1, CHD2, CHMP1B, CHPF, CHRDL1, CHRM1, CIAO2A, CITED2, CKAP4, CKB, CLDN17, CLDN4,
CMTM8, CNGB3, CNKSR2, CNTFR, CNTN4, COL11A1, COL22A1, COL3A1, COMMD3-BMI1, COXFA4L2, CPNE1, CREB5, CS, CSMD3, CSRNP3, CXXC5, CYP1B1, DCLK2, DCLRE1B, DCX, DDC, DGKB, DKK2, DLL1, DLL3,
DLX1, DMD, DNAJB4, DNAJC22, DNMT3B, DPF1, DPH2, DPYSL4, DSG2, DSG3, DSG4, DUSP1, DUSP4, DUSP7, DYNLT1, EEF1A1, EEF1A1P5, EFNA5, EGFL6, EGR3, EIF4G1, EIF4G2, ENHO, ENOX2, EOMES,
EPS8, ERBB3, ESM1, ESRRG, ETV1, EYA4, FAM110A, FAM81A, FAP, FBLN1, FES, FGD4, FGF10, FGF9, FHL1, FHL3, FJX1, FLRT3, FOS, FOXA1, FOXD3, FOXF2, FOXO3, FRY, FSD1L,
FZD1, FZD7, GAB2, GAB4, GABRB2, GABRG2, GAS7, GATA2, GBE1, GCH1, GCNT2, GDPD1, GFRA1, GGN, GJB6, GLRA2, GPC4, GPR12, GPRC5C, GREB1L, GRIA3, GRIK3, GRIN1, GRIN2D, GRM2,
GSN, HAPLN1, HDGF, HEPACAM, HERPUD1, HMGA2, HMGCS1, HOXB6, HOXB7, HOXC11, HOXD13, HPSE2, HS6ST2, HSD11B2, HSPH1, IER5L, IGF2BP1, IL17RE, IL6, INHBB, IZUMO1, JADE1, JMJD1C, JPT1, JUND,
KAT6A, KCNE4, KCNK10, KCTD12, KIF20A, KIT, KLF3, KLHL6, KLK12, KREMEN1, KRT35, KRTAP13-1, KRTAP13-2, KRTAP13-4, KRTAP17-1, KTN1, LAMB3, LDB2, LEMD1, LGI3, LHX5, LHX9, LMF1, LMNB1, LMO3,
LRAT, LRP1, LRP5, LRRC2, LRRC20, LRRN1, LRRTM1, LSR, LTBP3, LYVE1, MACROH2A2, MAFB, MAGI1, MAP1B, MAP3K5, MAPK6, MAPT, MASP1, MAT2A, MCF2L, MCM7, MCTS1, MCUB, MDK, MEF2D,
MEIS2, MET, MFAP2, MITF, MKRN3, MMP14, MMP16, MMRN2, MND1, MON1A, MORF4L2, MPPED2, MSX1, MTUS1, MYH14, NCOA5, NDRG2, NEFM, NEO1, NFE2, NFIB, NFIL3, NFIX, NISCH, NNAT,
NOL4, NOSIP, NOTCH2, NPBWR1, NR1D1, NR3C2, NR4A2, NR4A3, NRAS, NRIP3, NUDCD1, NUP107, NXPH1, ODC1, OLFM4, OMD, OPHN1, OSBPL6, OSR1, OTX1, P2RY2, P3H4, PACSIN3, PAK1IP1, PALM,
PANK1, PANK2, PAQR4, PARVB, PCDH9, PCNA, PCSK1, PCSK2, PDCD10, PDCD4, PDE4D, PDE7A, PDZRN4, PFN2, PGAP1, PGF, PIK3CD, PIK3R1, PIK3R3, PLCB3, PLEC, PLOD2, PLP1, PLSCR3, PLXNC1,
POC1A, PORCN, POU3F3, PPARGC1A, PPM1K, PPP4R1, PRDM13, PRICKLE2, PRKAR2B, PROX1, PRR11, PSMA5, PSMD2, PTGFRN, PTH1R, PTK7, PTP4A1, PTPN21, PTPRO, PTPRT, RAB10, RAB22A, RAB30, RAB32, RAC2,
RAD54B, RALGDS, RAP2A, RASAL1, RASGEF1B, RBFOX1, RBFOX2, RBM24, RBM41, RBPMS, RCN2, RECK, REEP1, RERE, RFLNB, RFX3, RGMA, RGN, RGS3, RHEBL1, RHOB, RHOBTB3, RNF122, RNF152, RNF24,
ROGDI, ROR1, RRAGD, RTN2, RTN3, RTN4, RUNX1T1, SAAL1, SACK1H, SANBR, SCAF4, SCGB3A1, SCUBE2, SEC61A1, SEMA3A, SEMA4B, SEMA6A, SEMA6D, SERINC2, SERTAD4, SESTD1, SEZ6L2, SFN, SGIP1, SH3BGR,
SH3BP5, SHF, SHH, SKA2, SLC13A2, SLC16A1, SLC26A6, SLC2A12, SLC2A6, SLC38A1, SLC38A7, SLC44A3, SLC4A1, SLC7A11, SLCO5A1, SLIT3, SMAD3, SMARCA2, SNCG, SNX1, SOBP, SORBS2, SORT1, SOX10, SOX2,
SOX5, SPRY2, SRGAP2, SRPX, SSBP3, ST8SIA2, STAT3, STK40, STMN1, STMN2, STX11, STXBP6, SUCNR1, SUN2, SYNGR1, SYNPO2L, SYT4, TACC2, TAGLN3, TAX1BP3, TCF12, TCF15, TCF7L1, TEAD2, TEF,
TF, TFAP4, TGIF1, THSD1, TLR7, TMEM47, TMEM69, TMPRSS2, TNFRSF21, TNFSF10, TNIP3, TNNC1, TNNT3, TOB1, TOX2, TPM1, TRIM27, TRIML2, TRPC4, TRPC5, TRPV4, TSC22D3, TSKU, UCHL3, USP5,
USP54, VAMP2, VASH1, VAX1, VGLL3, VKORC1L1, VPS72, WDR3, WNK2, WNT3, WNT3A, WNT7A, WSB2, XPR1, XRCC2, YBX2, YWHAH, YWHAQ, YWHAZ, ZBTB16, ZCCHC24, ZDHHC2, ZFAND5, ZFP36L1, ZFPM2,
ZMIZ1, ZNF280C, ZSCAN12
